# notochord posterior region

Organism: Danio rerio
Source: Alliance of Genome Resources curated wild-type expression
Aspect: zebrafish anatomy

Portion of tissue that is the part of the notochord located in the caudal fin.

Genes expressed here (35):
- admp (anti-dorsalizing morphogenic protein): (Pharyngula:Prim-5, RNA in situ) PMID:11862464; (Gastrula:Bud, RNA in situ) PMID:11748836; 2 more
- ccn2b (cellular communication network factor 2b): (Pharyngula:Prim-5, RNA in situ) PMID:20503371
- cdkn1ca (cyclin dependent kinase inhibitor 1Ca): (Pharyngula:Prim-5, RNA in situ) PMID:21147088; (Segmentation:20-25 somites, RNA in situ) PMID:21147088
- clu (clusterin): (Pharyngula:Prim-5, RNA in situ) PMID:25434681
- cmn (calymmin): (Pharyngula:Prim-15, RNA in situ) PMID:12112472; (Pharyngula:Prim-5, immunohistochemistry) PMID:12112472
- col27a1a (collagen, type XXVII, alpha 1a): (Hatching:Long-pec, RNA in situ) PMID:20041163
- col27a1b (collagen, type XXVII, alpha 1b): (Pharyngula:Prim-5, RNA in situ) PMID:20041163
- col2a1b (collagen, type II, alpha 1b): (Pharyngula:Prim-5, RNA in situ) PMID:21723274
- col5a3a (collagen, type V, alpha 3a): (Hatching:Long-pec, RNA in situ) PMID:20647059
- crip2 (cysteine rich protein 2): (Segmentation:14-19 somites, RNA in situ) PMID:24823359
- fgf4 (fibroblast growth factor 4): (Segmentation:5-9 somites, RNA in situ) PMID:19481538
- fosl2 (FOS like 2, AP-1 transcription factor subunit): (Hatching:Long-pec, RNA in situ) PMID:36077499
- igf2a (insulin like growth factor 2a): (Pharyngula:Prim-5, RNA in situ) PMID:18566124
- ihhb (Indian hedgehog signaling molecule b): (Segmentation:14-19 somites, RNA in situ) PMID:18948415; (Segmentation:26+ somites, RNA in situ) PMID:8684485
- klf2a (KLF transcription factor 2a): (Hatching:Long-pec, RNA in situ) PMID:26506092; (Pharyngula:Prim-25, RNA in situ) PMID:26506092; 3 more
- lepr (leptin receptor): (Hatching:Long-pec, RNA in situ) PMID:19941865; (Larval:Protruding-mouth, RNA in situ) PMID:19941865
- lft1 (lefty1): (Segmentation:10-13 somites, RNA in situ) PMID:19481538; (Segmentation:10-13 somites, RNA in situ) PMID:10375514; 3 more
- mmp15b (matrix metallopeptidase 15b): (Pharyngula:Prim-25, RNA in situ) PMID:22684036; (Hatching:Long-pec, RNA in situ) PMID:22684036
- pdzrn3b (PDZ domain containing RING finger 3b): (Segmentation:20-25 somites, RNA in situ) PMID:22252497
- ptk2ab (protein tyrosine kinase 2ab): (Pharyngula:Prim-5, RNA in situ) PMID:11784077
- pxna (paxillin a): (Segmentation:14-19 somites, RNA in situ) PMID:27806088; (Segmentation:10-13 somites, RNA in situ) PMID:27806088
- sall1a (spalt-like transcription factor 1a): (Segmentation:26+ somites, RNA in situ) PMID:12590351
- sb:cb166 (sb:cb166): (Segmentation:10-13 somites, RNA in situ) PMID:19007914; (Segmentation:14-19 somites, RNA in situ) PMID:19007914
- sbno2b (strawberry notch homolog 2b): (Pharyngula:Prim-5, RNA in situ) PMID:20503374; (Segmentation:14-19 somites, RNA in situ) PMID:20503374
- sema3d (sema domain, immunoglobulin domain (Ig), short basic domain, secreted, (semaphorin) 3D): (Pharyngula:Prim-5, RNA in situ) PMID:9915572
- shha (sonic hedgehog signaling molecule a): (Pharyngula:Prim-25, RNA in situ) PMID:18948415; (Segmentation:26+ somites, RNA in situ) PMID:8684485
- slc30a7 (solute carrier family 30 member 7): (Segmentation:14-19 somites, RNA in situ)
- smad1 (SMAD family member 1): (Segmentation:14-19 somites, RNA in situ) PMID:10590480
- smoc2 (SPARC related modular calcium binding 2): (Pharyngula:Prim-5, RNA in situ) PMID:23559552
- sp5l (Sp5 transcription factor-like): (Segmentation:5-9 somites, RNA in situ) PMID:30080849
- tbx2b (T-box transcription factor 2b): (Segmentation:5-9 somites, RNA in situ) PMID:10331981
- tbxta (T-box transcription factor Ta): (Pharyngula:Prim-5, RNA in situ) PMID:28642734
- trib3 (tribbles pseudokinase 3): (Segmentation:10-13 somites, RNA in situ) PMID:24292884; (Gastrula:Bud, RNA in situ) PMID:24292884
- twist2 (twist2): (Pharyngula:Prim-5, RNA in situ) PMID:19565261
- yy1a (YY1 transcription factor a): (Hatching:Long-pec, RNA in situ) PMID:26924789

Identifier: ZFA:0001670
Parent terms: is a anatomical entity; is a portion of tissue; part of notochord; part of caudal fin skeleton
